Organism: Homo sapiens
Source: DisGeNET, all sources
Class: Neoplastic Process

Score 0.3 or more (4):
- KIT (KIT proto-oncogene, receptor tyrosine kinase)
- HRAS (HRas proto-oncogene, GTPase)
- ENTPD6 (ectonucleoside triphosphate diphosphohydrolase 6)
- FGFR3 (fibroblast growth factor receptor 3)

Score 0.1 to 0.3 (7):
IGF2 H19 STS BRCA2 SOX2 KEAP1 DICER1

Score below 0.1, mostly text-mined (300):
IGHV1-12, TP53, AFP, POU5F1, POU5F1P3, POU5F1P4, KRAS, NRAS, ALPG, DNMT3B, ESR2, SOX17, NANOG, BRAF, TNFRSF8, TSPY1, ERVW-1, BCL2, CDKN2A, CSE1L, DMRT1, EGFR, ELAVL2, FGF4, MET,
MLH1, NTRK1, PIK3CA, PIK3CB, PIK3CD, PIK3CG, PSMD10, PTEN, RPE65, SST, UVRAG, XIST, TP63, PIWIL1, KLF4, CKAP4, RASSF1, PRAME, SMUG1, SNED1, CD274, DNMT3L, KRT20, DDX4, TET1,
ZFP42, PIWIL4, TSPY3, TDRG1, TSPY10, ACTB, ACVR1, ACVR1B, ACVR2B, AKT1, ALPP, APC, APEX1, XIAP, FAS, FASLG, AR, ATP1A4, BAX, PRDM1, BMP2, BSG, CALB2, CCND2, MS4A1,
CD34, CD44, CDH1, CDK2, CDK6, CDKN1B, CDKN2B, CDX2, CLGN, CENPA, CGB3, CISH, CKS1B, CLU, CSH1, CSH2, CTAG1B, CUX1, CYP2B6, CYP17A1, CYP19A1, DAPK1, ACE, DDX1, DRD1,
EEF1A1, EGR1, ELF3, ESR1, ETV4, FANCD2, FEN1, FKBP4, FOXO1, NR5A1, GAPDH, NR6A1, GDNF, GGT1, GH1, GH2, GJA1, GPER1, GTF2H1, GTF2H2, GUCA1A, HLA-A, HMBS, HMGA1, HMMR,
HPX, HSPA2, HTC2, IFNGR2, IGF1R, IL6, IL10, INHA, KDR, KIFC1, LDHAP1, LDHC, LGALS3, LHCGR, LNPEP, SMAD4, MAGEA1, MAGEA3, MDM2, KITLG, MGMT, MMP7, MOS, MSH2, MYC,
NUCLEOLIN, NEK2, NODAL, NOTCH2, NOTCH4, NPM1, SERPINE1, SERPINB2, PDCD1, PDGFRA, PECAM1, PGD, PLAU, PLG, PML, PODXL, POLB, POU2AF1, PTPN13, RAD17, RARA, RB1, RET, RHO, RPS27A,
CXCL12, SHBG, SKP2, SLC2A5, SLC5A5, SLC22A3, SNRPN, SOX5, SRY, SSX2, AURKA, TCF3, ZNF354A, CRIPTO, CRIPTO3, TEAD1, TFAP2C, TNF, TPD52, NR2C2, UBC, UGT8, UQCRC2, VDR, ZNF91,
GHS, SEM1, TFPI2, CCDC6, HMGA2, EOMES, UTF1, SLC43A1, GCM1, DDX3Y, IL18R1, PROM1, SQSTM1, BCL10, SNURF, AURKB, PTTG1, KIF3B, PLAA, GDF3, SART3, HDAC9, AKT3, EBI3, SPRY2,
CIB1, IFI44, MRPL28, PDPN, KHDRBS1, TCFL5, SUB1, SPIN1, NRM, CBX3, CBX5, PATZ1, NUP62, KLK5, VIRMA, FAM50B, HPGDS, NXT1, SPANXA1, GOLT1B, YBX2, DCTN4, HERC5, MAGEC2, FXYD5,
PIWIL2, WRAP53, DPPA4, MEG3, ETNK1, SAGE1, INTS13, KDM3A, NXF2, RNF20, DAD1P1, DIABLO, AICDA, PRM3, LGR6, TSKS, PRDM14, WDR77, IRX1, LIN28A, PPP1R2C, MCFD2, PRAP1, DNAAF1, CKS1BP7,
RAD9B, SPIN3, NLRP7, TIGIT, CTAG1A, YTHDF3, GARIN1A, MIR142, MIR21, MIR221, MIR222, MIR371A, MIR373, CT45A1, GGTLC5P, GGTLC3, POTEF, GGT2P, SPANXA2, GGTLC4P, ERVK-20, ERVK-18, ERVK-32, H3P9, H3P33

Disease: Seminoma
UMLS: C0036631
